protein binding (part 47 of 61)
Homo sapiens, Gene Ontology annotations

Binding to a protein.

Identifier: GO:0005515
Synonyms: protein amino acid binding
Parent terms: is a binding
Child terms with annotated genes: SNARE binding (98); opsonin binding (21); complement binding (25); farnesylated protein binding (1); G-protein alpha-subunit binding (31); fibronectin binding (29); p53 binding (71); opsin binding (5); dystroglycan binding (12); signaling receptor binding (1356); calmodulin binding (123); lamin binding (17); profilin binding (12); beta-catenin binding (105); cytoskeletal protein binding (962); transcription factor binding (592); Wnt-protein binding (31); growth factor binding (128); enzyme binding (2112); protein domain specific binding (603); cytokine binding (142); clathrin binding (47); cyclin binding (32); hemoglobin binding (9); GTP-dependent protein binding (24); beta-2-microglobulin binding (11); kininogen binding (2); heat shock protein binding (133); translation initiation factor binding (33); G-protein beta-subunit binding (24); G-protein gamma-subunit binding (2); haptoglobin binding (2); ubiquitin-like protein binding (112); copper-dependent protein binding (2); GTPase activating protein binding (12); apolipoprotein binding (18); very-low-density lipoprotein particle binding (5); inhibin binding (4); nodal binding (6); co-receptor binding (13); histone binding (172); identical protein binding (2226); X11-like protein binding (1); ATP-dependent protein binding (7); SMC family protein binding (1); laminin binding (25); proteoglycan binding (40); angiostatin binding (4); phosphatidylinositol 3-kinase binding (27); insulin binding (5); insulin receptor substrate binding (13); transmembrane transporter binding (148); S100 protein binding (14); alpha-catenin binding (11); gamma-catenin binding (12); dynein light chain binding (9); dynein heavy chain binding (14); dynein intermediate chain binding (37); TRAIL binding (5); SMAD binding (79)
Aspect: molecular function
Further genes annotated only to more specific terms: 1014
Evidence codes: IDA direct assay; IMP mutant phenotype; IPI physical interaction; ISS sequence or structural similarity; TAS traceable author statement

Genes annotated directly, continued:
- PHYH: enables, IPI with UniProtKB:P27124 PMID:10051602; IPI with MAGEA11 PMID:16189514; IPI with FAM9B PMID:25416956; IPI with FAM9B PMID:25910212; 20 more
- CRISP3: enables, IPI with GPR152 PMID:32296183
- TM4SF4: enables, IPI with FATE1 PMID:25416956; IPI with GPR42 PMID:32296183; IPI with FFAR2 PMID:32296183; IPI with GPR37L1 PMID:32296183; 16 more
- RPIA: enables, IPI with STK16 PMID:16189514; IPI with LNX1 PMID:16189514; IPI with NTAQ1 PMID:16189514; IPI with PTPN11 PMID:21516116; 30 more
- EIF2B5 (eukaryotic translation initiation factor 2B subunit epsilon): enables, IPI with GSK3B PMID:10481074; IPI with EIF2B3 PMID:15060152; IPI with EIF2B4 PMID:15060152; IPI with STX11 PMID:32296183; 3 more
- ENTREP1: enables, IPI with WWP2 PMID:28514442; IPI with YWHAZ PMID:28514442; IPI with ANKRD13D PMID:28514442; IPI with ITCH PMID:28514442; 28 more
- RPL27 (ribosomal protein L27): enables, IPI with RRP1B (occurs in nucleolus; occurs in nucleoplasm) PMID:20926688; IPI with DHX33 PMID:26100019; IPI with HTT PMID:32814053
- PLB1: enables, IPI with FRS3 PMID:32296183; IPI with HSF2BP PMID:32296183; IPI with TSEN15 PMID:32296183; IPI with KLF11 PMID:32814053; 10 more
- SLC7A7: enables, IPI with SLC3A2 PMID:40355756; IPI with SLC3A2 PMID:9878049
- SLC1A3: enables, IPI with TMEM120B PMID:32296183; IPI with MGST3 PMID:32296183; IPI with TMEM128 PMID:32296183; IPI with BTN2A2 PMID:32296183; 22 more
- NUDT1: enables, IPI with ACY1 PMID:25416956; IPI with ACY1 PMID:28514442; IPI with ACY1 PMID:31515488; IPI with ACY1 PMID:32296183; 13 more
- CPLX4: enables, IPI with TMEM120B PMID:32296183; IPI with TMEM218 PMID:32296183; IPI with HACD1 PMID:32296183; IPI with CDIPT PMID:32296183; 87 more
- RIN1: enables, IPI with YWHAE PMID:11784866; IPI with ABL1 PMID:15886098; IPI with HRAS PMID:15886098; IPI with ABL2 PMID:15886098; 66 more
- CSH2: enables, IPI with UniProtKB:Q6FHY5 PMID:32296183; IPI with SGTB PMID:32296183
- BARHL2: enables, IPI with REL PMID:25416956; IPI with PLEKHF2 PMID:32296183
- RPP25: enables, IPI with POP7 PMID:15096576; IPI with RPP14 PMID:15096576; IPI with POP4 PMID:15096576; IPI with POP5 PMID:15096576; 35 more
- HSPBP1: enables, IPI with HSPA8 PMID:16169070; IPI with HSPA8 PMID:16189514; IPI with HSPA2 PMID:16189514; IPI with HSPA2 PMID:16713569; 17 more
- EIF2S2 (eukaryotic translation initiation factor 2 subunit beta): enables, IPI with NCK1 PMID:11959995; IPI with EIF2S1 PMID:16288713; IPI with EIF2S3 PMID:16288713; IPI with EIF2S1 PMID:16932749; 29 more
- HLA-DPA1: enables, IPI with SREBF2 PMID:28514442; IPI with SREBF2 PMID:33961781; IPI with SREBF2 PMID:34819669
- SWSAP1: enables, IPI with RAD51B PMID:21965664; IPI with RAD51C PMID:21965664; IPI with XRCC3 PMID:21965664; IPI with RAD51D PMID:21965664; 12 more
- DPYS: enables, IPI with APPBP2 PMID:32296183; IPI with DNALI1 PMID:32814053; IPI with KLF11 PMID:32814053; IPI with HRAS PMID:32814053; 7 more
- THOC7: enables, IPI with NIF3L1 PMID:12951069; IPI with THOC5 PMID:19059247; IPI with THOC5 PMID:26496610; IPI with NDC80 PMID:32296183; 3 more
- FAM193A: enables, IPI with MDM4 PMID:36897777; IPI with MDM2 PMID:36897777
- CCNB1: enables, IPI with PKMYT1 PMID:10373560; IPI with CDK1 PMID:12612082; IPI with CCNB1IP1 PMID:12612082; IPI with CDK5RAP3 PMID:15790566; 39 more
- ENTPD5: enables, IPI with MXI1 PMID:25416956; IPI with HTT PMID:32814053
- VEGFC: enables, IPI with KDR PMID:20145116; IPI with FLT4 PMID:21130043; IPI with SGTB PMID:32296183
- HIPK4: enables, IPI with HSP90AB1 PMID:22939624; IPI with APPBP2 PMID:25416956; IPI with HSP90AB1 PMID:32707033; IPI with YWHAE PMID:36931259
- GZMA: enables, IPI with APEX1 PMID:12524539
- LANCL2: enables, IPI with TERF2IP PMID:21044950; IPI with APPBP2 PMID:25416956; IPI with SIAH1 PMID:32296183; IPI with APPBP2 PMID:32296183; 1 more
- SMARCD2: enables, IPI with UNKL PMID:20148946; IPI with ARID1A (occurs in nucleus) PMID:30021884; IPI with ARID1A (occurs in nucleus) PMID:34591612; IPI with ARID1A (occurs in nucleus) PMID:35271311
- CAMSAP2: enables, IPI with EEF1D PMID:20195357; IPI with KATNA1 PMID:24486153; IPI with KATNB1 PMID:24486153; IPI with AKAP9 PMID:27666745
- MRPL51: enables, IPI with OXA1L PMID:20601428
- CAPN7: enables, IPI with IST1 (occurs in endosome) PMID:20849418; IPI with IST1 (occurs in endosome) PMID:24953135; IPI with TRIM27 PMID:32296183; IPI with CTBP2 PMID:32296183; 11 more
- COLEC12: enables, IPI with PILRA PMID:22396535; IPI with CRP PMID:26922829; IPI with SCARA3 PMID:33961781; IPI with SCARA3 PMID:40205054
- CD68 (CD68 molecule): enables, IPI with AGR2 PMID:32296183; IPI with MUC1 PMID:32296183; IPI with AQP6 PMID:32296183; IPI with TMEM179B PMID:32296183; 6 more
- THBS4: enables, IPI with ATF6 PMID:22682248
- CSRP2: enables, IPI with TRIM27 PMID:25416956; IPI with TRIM23 PMID:32296183; IPI with ARC PMID:32296183; IPI with COG6 PMID:32296183
- CARHSP1: enables, IPI with KRTAP10-7 PMID:25416956; IPI with KRTAP10-8 PMID:25416956; IPI with TRAF1 PMID:25416956; IPI with NOTCH2NLA PMID:25416956; 10 more
- UBL4B (ubiquitin like 4B): enables, IPI with MEOX2 PMID:25416956; IPI with TRAF4 PMID:25416956; IPI with TRAF4 PMID:31515488; IPI with GOLGA6L9 PMID:32296183; 3 more
- TGFBR1: enables, IPI with FKBP1A PMID:10025408; IPI with TGFBRAP1 PMID:11278302; IPI with SNX2 PMID:11279102; IPI with SNX4 PMID:11279102; 30 more
- ELL3: enables, IPI with EAF1 PMID:21729782; IPI with EAF1 PMID:28514442; IPI with EAF1 PMID:32296183; IPI with EAF1 PMID:33961781; 1 more
- AMD1: enables, IPI with PTH2 PMID:28514442; IPI with THAP4 PMID:32296183; IPI with PTH2 PMID:33961781
- CXCL6: enables, IPI with PF4 PMID:28381538; IPI with CCL5 PMID:28381538; IPI with CXCL12 PMID:28381538
- ZNF250: enables, IPI with TFF1 PMID:25416956; IPI with TRIM27 PMID:25416956; IPI with KRTAP10-7 PMID:25416956; IPI with GOLGA2 PMID:25416956; 98 more
- RBBP8: enables, IPI with RB1 PMID:10779361; IPI with BRCA1 PMID:11739404; IPI with UniProtKB:P61969 PMID:11751867; IPI with BRCA1 PMID:16101277; 31 more
- ARNT: enables, IPI with AHR PMID:10395741; IPI with NCOA7 PMID:10395741; IPI with NCOR2 PMID:10395741; IPI with EPAS1 PMID:11018023; 19 more
- MTOR: enables, IPI with FKBP1A PMID:10089303; IPI with AKT1 PMID:11438723; IPI with RPTOR PMID:12150925; IPI with EIF4EBP1 PMID:12150926; 88 more
- CCN5: enables, IPI with HOXA1 PMID:32296183
- AP3M2: enables, IPI with UniProtKB:Q6FHY5 PMID:32296183; IPI with HRAS PMID:32814053; IPI with FGFR3 PMID:32814053; IPI with SPRED1 PMID:32814053
- MELK (maternal embryonic leucine zipper kinase): enables, IPI with CDC25B PMID:12400006; IPI with CDC25B PMID:15908796; IPI with BCL2L14 PMID:17280616
- NCOA6: enables, IPI with CREBBP PMID:10866662; IPI with MACF1 PMID:11443112; IPI with KMT2C (occurs in nucleus) PMID:12482968; IPI with CREBBP PMID:12482968; 31 more
- SYT17: enables, IPI with CHMP4A PMID:16189514; IPI with CHMP4A PMID:16730941; IPI with MEOX1 PMID:25416956; IPI with MEOX2 PMID:25416956; 48 more
- GPC5: enables, IPI with GPR179 PMID:30282023; IPI with UniProtKB:Q8C419 PMID:30282023; IPI with FAM117B PMID:32814053; IPI with RYBP PMID:32814053; 3 more
- ORC4: enables, IPI with ORC5 (occurs in nucleus) PMID:15232106; IPI with ORC2 (occurs in nucleus) PMID:15232106; IPI with ORC3 (occurs in nucleus) PMID:15232106; IPI with ORC6 PMID:15232106; 10 more
- DCLRE1B: enables, IPI with TERF2 PMID:16730175; IPI with TERF2 PMID:18202258; IPI with SPAG5 PMID:19197158; IPI with TERF2 PMID:20479256; 18 more
- SGIP1: enables, IPI with SH3GL2 PMID:15919751; IPI with SH3GL3 PMID:15919751; IPI with EPS15 PMID:26822536; IPI with WLS PMID:28734904
- ZNRF3: enables, IPI with FZD6 PMID:22575959; IPI with LRP6 PMID:22575959; IPI with RSPO1 PMID:22575959; IPI with LGR4 PMID:22575959; 4 more
- HOXB5: enables, IPI with TRIM23 PMID:25416956; IPI with MAGEA11 PMID:25416956; IPI with CTBP2 PMID:25416956; IPI with CTBP1 PMID:25416956; 60 more
- SH2D1A (SH2 domain containing 1A): enables, IPI with SLAMF1 PMID:10549287; IPI with SLAMF1 PMID:11389028; IPI with SLAMF1 PMID:11477068; IPI with SLAMF6 PMID:11489943; 32 more
- LCE1B: enables, IPI with SPRY2 PMID:25416956; IPI with SPRY1 PMID:25416956; IPI with RGS20 PMID:25416956; IPI with KRTAP5-9 PMID:25416956; 106 more
- SIT1: enables, IPI with UniProtKB:Q96I26 PMID:10209036; IPI with CLRN2 PMID:32296183; IPI with ITM2A PMID:32296183; IPI with UPK1B PMID:32296183; 7 more
- ST8SIA1: enables, IPI with OPTN PMID:32814053
- SLITRK3: enables, IPI with WFS1 PMID:32814053
- TM6SF2: enables, IPI with PVR PMID:32296183; IPI with MUC1 PMID:32296183; IPI with HIBADH PMID:32296183; IPI with KCNJ6 PMID:32296183; 6 more
- PPIL6: enables, IPI with SORBS3 PMID:32296183; IPI with BAG4 PMID:32296183; IPI with BIVM PMID:32296183; IPI with APPBP2 PMID:32296183
- ZNF692: enables, IPI with KAT5 PMID:32296183
- TIE1: enables, IPI with PSG5 PMID:21982860; IPI with KRT40 PMID:25416956; IPI with RBPMS PMID:25416956; IPI with KRTAP10-8 PMID:32296183; 3 more
- SMR3A: enables, IPI with WWP2 PMID:32296183; IPI with KRTAP19-3 PMID:32296183; IPI with KRTAP8-1 PMID:32296183; IPI with WWOX PMID:32296183
- NELL1: enables, IPI with ATRAID PMID:21723284; IPI with ROBO3 PMID:32198364; IPI with UniProtKB:Q6FHY5 PMID:32296183
- RFX5: enables, IPI with RFXAP PMID:10938133; IPI with RFXANK PMID:10938133; IPI with CIITA PMID:10938133; IPI with HDAC2 PMID:16464847; 8 more
- NF2: enables, IPI with UniProtKB:P0DPB4 PMID:10669747; IPI with HGS PMID:10861283; IPI with HGS PMID:11779178; IPI with SPTBN1 PMID:11779178; 88 more
- KIAA1958: enables, IPI with SOCS3 PMID:25416956; IPI with AQP1 PMID:25416956; IPI with RWDD2B PMID:25416956; IPI with GABARAPL2 PMID:25416956; 15 more
- TWIST1: enables, IPI with TCF3 (occurs in nucleus) PMID:10749989; IPI with TCF3 (occurs in nucleus) PMID:11248247; IPI with TP53 (occurs in nucleus) PMID:18504427; IPI with KAT2B PMID:18504427; 13 more
- GNLY: enables, IPI with BCL2L1 PMID:32296183; IPI with DERL3 PMID:32296183
- HSPA1A: enables, IPI with DNAJC7 PMID:12853476; IPI with BAG5 PMID:15603737; IPI with SNCA PMID:15671022; IPI with DNAJC9 PMID:17182002; 49 more
- HINT2: enables, IPI with CFTR PMID:35156780
- HLA-DOA: enables, IPI with REL PMID:25416956
- OTUD7B: enables, IPI with TRAF6 PMID:11463333; IPI with CCDC50 (occurs in cytoplasm) PMID:18029035; IPI with PARK7 PMID:21097510; IPI with PIK3R3 PMID:25814554; 53 more
- ANKRD26: enables, IPI with HMMR PMID:22666460; IPI with TRIO PMID:22666460; IPI with GPS2 PMID:22666460; IPI with CCDC85B PMID:22666460
- CCKBR: enables, IPI with PTPN11 PMID:16963136; IPI with CCK PMID:23597562; IPI with NTM PMID:25416956; IPI with RAMP1 (occurs in plasma membrane) PMID:39083597; 2 more
- HSD17B10: enables, IPI with TRMT10C (occurs in mitochondrion) PMID:18984158; IPI with TRMT10C (occurs in mitochondrion) PMID:23042678; IPI with TRMT10C (occurs in mitochondrion) PMID:28514442; IPI with TRMT10C PMID:29040705; 7 more
- KIF13B: enables, IPI with DLG1 PMID:10859302; IPI with ADAP1 PMID:21057110
- POLR1B: enables, IPI with POLR1A (occurs in nucleus) PMID:16514417; IPI with POLR1A (occurs in nucleus) PMID:19214185; IPI with PHF8 PMID:20208542; IPI with POLR1A (occurs in nucleus) PMID:26496610; 1 more
- ACSF2: enables, IPI with ARL6IP1 PMID:21516116; IPI with CMTM5 PMID:21516116; IPI with ARL6IP1 PMID:25416956; IPI with AGTRAP PMID:25416956; 22 more
- RNF187: enables, IPI with JUN PMID:20852630; IPI with ZNF417 PMID:32296183; IPI with ZNF835 PMID:32296183
- EXOC6: enables, IPI with UniProtKB:P0DOE7 PMID:25556234; IPI with EXOC5 PMID:27173435; IPI with EXOC5 PMID:28514442; IPI with EXOC5 PMID:32296183; 3 more
- PKM: enables, IPI with RAF1 PMID:12620389; IPI with HTT PMID:17500595; IPI with ARRB2 PMID:17620599; IPI with ARRB1 PMID:17620599; 22 more
- TMEM95: enables, IPI with SCAND1 PMID:32296183; IPI with CIB1 PMID:32296183; IPI with BRK1 PMID:32814053
- SLC10A6: enables, IPI with MGLL PMID:32296183; IPI with TSNARE1 PMID:32296183; IPI with TMEM120B PMID:32296183; IPI with TMEM218 PMID:32296183; 140 more
- POLDIP2: enables, IPI with PCNA PMID:12522211; IPI with CDKN1A PMID:12522211; IPI with POLD2 PMID:12522211; IPI with SSBP1 PMID:16428295; 9 more
- SAG: enables, IPI with CLK3 PMID:32296183
- OPN1SW: enables, IPI with MFF PMID:32296183
- SHH: enables, IPI with PTCH1 PMID:19561609; IPI with HHIP PMID:19561609; IPI with PTCH1 PMID:29954986; IPI with PTCH1 PMID:29995851; 1 more
- CD320: enables, IPI with TCN2 PMID:27411955; IPI with JAML PMID:35922511
- STARD3: enables, IPI with STARD3NL PMID:15718238; IPI with VAPA (occurs in late endosome membrane; occurs in organelle membrane contact site) PMID:24105263; IPI with GOPC PMID:25416956; IPI with VAPB PMID:28377464; 11 more
- PIGH: enables, IPI with PIGA PMID:10944123; IPI with PIGA PMID:16162815; IPI with PIGA PMID:33961781; IPI with PIGQ PMID:33961781; 3 more
- BRPF1: enables, IPI with UniProtKB:P0C0S8 PMID:25281266; IPI with UniProtKB:P62805 PMID:25281266; IPI with KIAA0753 PMID:32296183; IPI with USHBP1 PMID:32296183; 6 more
- FGG: enables, IPI with UniProtKB:P14738 PMID:10788510; IPI with UniProtKB:Q2G015 PMID:10788510; IPI with UniProtKB:P75358 PMID:21546586; IPI with UniProtKB:Q2FZB8 PMID:26627825
- BUB1: enables, IPI with BUB3 PMID:10198256; IPI with UniProtKB:P03070 PMID:14732683; IPI with BUB3 PMID:15525512; IPI with ARIH2 PMID:16189514; 23 more
- WIPF2: enables, IPI with GRB2 PMID:20936779; IPI with GRB2 PMID:21706016; IPI with GRB2 PMID:21988832; IPI with WASL PMID:23414517; 11 more
- MPG: enables, IPI with PRNP (occurs in nucleus) PMID:18482256; IPI with HSD17B14 PMID:25416956; IPI with HSD17B14 PMID:25910212; IPI with HSD17B14 PMID:31515488; 1 more
- TOMM22: enables, IPI with TOMM7 (occurs in mitochondrion) PMID:12198123; IPI with AIP PMID:14557246; IPI with NDUFB10 PMID:14557246; IPI with ECHS1 PMID:14557246; 5 more
- RASSF5 (Ras association domain family member 5): enables, IPI with RAP1A PMID:12845325; IPI with STK4 PMID:15109305; IPI with RAP1A PMID:15569673; IPI with STK4 PMID:16892067; 52 more
- FA2H: enables, IPI with PEX12 PMID:32296183; IPI with PGRMC2 PMID:32296183; IPI with ERLIN1 PMID:32296183; IPI with SGPL1 PMID:32296183; 24 more
- HMG20B: enables, IPI with BRCA2 PMID:21399666; IPI with KRT38 PMID:25416956; IPI with KRT15 PMID:25416956; IPI with CCDC102B PMID:25416956; 22 more
- APOC3: enables, IPI with FAM209A PMID:32296183; IPI with GPX8 PMID:32296183; IPI with ERGIC3 PMID:32296183
- MAP1B: enables, IPI with GAN PMID:12147674; IPI with TMEM185A PMID:15525354; IPI with TP53 PMID:18656471; IPI with MAP1LC3B PMID:24089205; 3 more
- FGL2: enables, IPI with CFTR PMID:35156780
- CBY1: enables, IPI with GOLGA2 PMID:15194699; IPI with PKD2 PMID:15194699; IPI with TCIM PMID:16424001; IPI with YWHAE PMID:18573912; 26 more
- AHSG: enables, IPI with POTEF PMID:28514442; IPI with POTEF PMID:33961781
- FAM53B: enables, IPI with SFN PMID:15778465; IPI with YWHAZ PMID:28514442; IPI with DYNLL1 PMID:32296183; IPI with UniProtKB:Q6FHY5 PMID:32296183; 3 more
- TAF1B: enables, IPI with RRN3 PMID:11250903; IPI with TBP PMID:17318177; IPI with SET PMID:17318177; IPI with TAF1C PMID:17318177; 10 more
- SLC35B1: enables, IPI with CD74 PMID:32296183; IPI with CD79A PMID:32296183; IPI with PTPN5 PMID:32296183; IPI with BNIP3 PMID:32296183; 12 more
- MRPL9: enables, IPI with FAM9B PMID:25416956; IPI with HNRNPK PMID:32296183; IPI with CDC37 PMID:32296183
- SYTL2 (synaptotagmin like 2): enables, IPI with PPP1CA PMID:15231748; IPI with RAB27A PMID:18812475; IPI with UniProtKB:Q9ERI2 PMID:18940603; IPI with PPP1CA PMID:19389623; 3 more
- INTS13 (integrator complex subunit 13): enables, IPI with CBFB PMID:20195357; IPI with INTS14 (occurs in nucleus) PMID:26496610; IPI with INTS14 (occurs in nucleus) PMID:32647223; IPI with INTS14 (occurs in nucleus) PMID:33548203
- SPATA4: enables, IPI with SIAH1 PMID:25416956
- COG2: enables, IPI with COG4 PMID:15047703; IPI with MTUS2 PMID:25416956; IPI with MTUS2 PMID:31515488; IPI with MTUS2 PMID:32296183; 5 more
- GLI3: enables, IPI with SUFU PMID:10564661; IPI with UniProtKB:P46684 PMID:11238441; IPI with UniProtKB:P46684 (occurs in nucleus) PMID:11238441; IPI with UniProtKB:Q62520 (occurs in nucleus) PMID:11238441; 15 more
- CLDN3: enables, IPI with CLDN1 PMID:25849148; IPI with CLDN19 PMID:28028216; IPI with GOPC PMID:33961781; IPI with CLDN2 PMID:36008380; 21 more
- DNAJC4: enables, IPI with HTT PMID:17500595; IPI with WFS1 PMID:32814053; IPI with HTT PMID:32814053
- CGREF1: enables, IPI with AQP6 PMID:32296183
- PTPRM (protein tyrosine phosphatase receptor type M): enables, IPI with RACK1 PMID:11278757; IPI with IQGAP1 PMID:16380380; IPI with DSCAM PMID:32822567; IPI with DSCAML1 PMID:32822567; 1 more
- NIPA1: enables, IPI with SELENOM PMID:32296183; IPI with CCDC167 PMID:32296183
- PTGES: enables, IPI with BET1 PMID:32296183; IPI with VAMP4 PMID:32296183; IPI with YIF1A PMID:32296183; IPI with VAPB PMID:32296183; 12 more
- HOXB13: enables, IPI with PRKCA PMID:32814053; IPI with YWHAG PMID:32814053; IPI with SETDB1 PMID:32814053; IPI with LMO3 PMID:32814053; 1 more
- WDTC1: enables, IPI with CUL4A PMID:16964240; IPI with CUL4B PMID:16964240; IPI with DDB1 PMID:19238144; IPI with DDB1 PMID:19966799; 5 more
- IDI2: enables, IPI with LDB1 PMID:28514442; IPI with LDB1 PMID:32296183
- RBM5: enables, IPI with SNRNP200 PMID:18951082; IPI with SNRNP70 PMID:18951082; IPI with SNRPB PMID:18951082; IPI with U2AF2 PMID:18951082; 22 more
- SOX5: enables, IPI with SHOX PMID:21262861; IPI with UniProtKB:P03410 PMID:22458338; IPI with UniProtKB:G2XKQ0 PMID:25416956; IPI with CRX PMID:25416956; 27 more
- LOX: enables, IPI with EFEMP2 PMID:19570982; IPI with ELN PMID:19570982; IPI with FBN1 PMID:19570982; IPI with FBLN5 PMID:19570982; 12 more
- TFDP1: enables, IPI with E2F6 PMID:16189514; IPI with E2F1 PMID:16360038; IPI with E2F4 PMID:16360038; IPI with E2F6 PMID:20211142; 25 more
- KRT17: enables, IPI with CCDC85B PMID:16189514; IPI with EEF1G PMID:17906640; IPI with TRIM69 PMID:25416956
- MEN1: enables, IPI with UniProtKB:Q05982 PMID:11302744; IPI with UniProtKB:P52651 PMID:11500056; IPI with NFKB1 PMID:11526476; IPI with NFKB1 (occurs in nucleus) PMID:11526476; 26 more
- DGKQ: enables, IPI with RHOA PMID:10066731; IPI with UniProtKB:P29172 (has input MAPT) PMID:23091060; IPI with NOTCH2NLC PMID:32296183
- GTF2H5: enables, IPI with ERCC3 PMID:16669699; IPI with GTF2H2 PMID:16669699; IPI with ERCC3 PMID:19172752; IPI with GTF2H2 PMID:19172752; 17 more
- DYDC2: enables, IPI with NME5 PMID:16189514; IPI with NME5 PMID:19447967; IPI with NME5 PMID:31515488; IPI with POLR1A PMID:32296183; 6 more
- SLC24A5: enables, IPI with UniProtKB:Q6FHY5 PMID:32296183
- SDR16C5 (short chain dehydrogenase/reductase family 16C member 5): enables, IPI with TTPA PMID:32296183; IPI with GAD2 PMID:32296183; IPI with EHHADH PMID:32296183; IPI with SNX1 PMID:32296183; 5 more
- DOK5: enables, IPI with PFDN5 PMID:32296183
- COASY: enables, IPI with EDC4 PMID:22982864; IPI with CNTROB PMID:25416956; IPI with KIAA1958 PMID:25416956; IPI with CFTR PMID:35156780; 1 more
- ROPN1: enables, IPI with SPA17 PMID:17551920; IPI with XKR3 PMID:25416956; IPI with SDCBP PMID:25416956; IPI with AKAP7 PMID:25416956; 60 more
- RECQL4: enables, IPI with TERF1 PMID:21044950; IPI with TERF1 PMID:22039056; IPI with TERF2 PMID:22039056
- SPINK1: enables, IPI with PRSS3 PMID:14507909; IPI with ASPH PMID:32296183
- CLK3: enables, IPI with CLK2 PMID:16189514; IPI with RSRP1 PMID:16189514; IPI with TINF2 PMID:21044950; IPI with CLK2 PMID:21516116; 58 more
- TUBGCP5: enables, IPI with HEMK1 PMID:32296183
- CCDC32: enables, IPI with POT1 PMID:21044950; IPI with GTPBP3 PMID:32296183; IPI with HSP90AA1 PMID:32814053; IPI with BDNF PMID:32814053; 1 more
- P3H3: enables, IPI with KRTAP12-3 PMID:32296183; IPI with KRT31 PMID:32296183; IPI with KRTAP1-3 PMID:32296183; IPI with KRTAP9-2 PMID:32296183; 6 more
- SLC1A1: enables, IPI with LDLRAD1 PMID:25416956; IPI with RNF5 PMID:25416956; IPI with UniProtKB:Q9QZS3 PMID:27358480; IPI with DLG1 PMID:30126976; 31 more
- ZZZ3: enables, IPI with KAT2A PMID:20562830; IPI with UniProtKB:P09022 (occurs in nucleus) PMID:23088713; IPI with WDR5 PMID:24981860; IPI with FAM124A PMID:25416956; 9 more
- MCUR1: enables, IPI with MCU PMID:23178883; IPI with MCU PMID:27184846; IPI with SMDT1 PMID:27184846; IPI with CPT2 PMID:28514442; 3 more
- AKAP11: enables, IPI with GSK3B PMID:27484798; IPI with LITAF PMID:32814053; IPI with HCN1 PMID:37207277
- DNM1L: enables, IPI with FIS1 PMID:12861026; IPI with PPP3CA PMID:18838687; IPI with UBE2I PMID:19638400; IPI with MFF PMID:21149567; 29 more
- SMIM21: enables, IPI with DESI1 PMID:32296183
- DHX57: enables, IPI with KRTAP10-5 PMID:25416956; IPI with KRTAP10-7 PMID:25416956; IPI with KRTAP10-8 PMID:25416956; IPI with KRTAP10-9 PMID:25416956; 19 more
- AHR: enables, IPI with ARNT PMID:10395741; IPI with NCOA7 PMID:10395741; IPI with NCOR2 PMID:10395741; IPI with UniProtKB:P12977 (occurs in cytoplasm) PMID:16257957; 6 more
- PEBP4: enables, IPI with RAF1 PMID:19197339; IPI with AKT1 PMID:19197339
- SMIM1: enables, IPI with UniProtKB:A0A0S2Z4U3 PMID:32296183; IPI with TMPRSS2 PMID:32296183; IPI with FFAR2 PMID:32296183; IPI with GJB5 PMID:32296183; 50 more
- SLC71A3P: enables, IPI with RHBDD2 PMID:32296183
- GID8: enables, IPI with ARMC8 PMID:27173435; IPI with RMND5A PMID:27173435; IPI with RMND5A PMID:28514442; IPI with AXIN1, CTNNB1, GSK3B PMID:28829046; 4 more
- LRP5: enables, IPI with UniProtKB:O35625 PMID:11336703; IPI with DKK1 (part of negative regulation of canonical Wnt signaling pathway) PMID:11433302; IPI with SOST PMID:15908424; IPI with CAPRIN2 PMID:18762581; 4 more
- MID1IP1 (MID1 interacting protein 1): enables, IPI with SUFU PMID:16189514; IPI with AK8 PMID:25416956; IPI with MID2 PMID:25416956; IPI with TSHR PMID:28298427; 2 more
- SOX9: enables, IPI with UniProtKB:P62157 PMID:12810722; IPI with MITF PMID:20530484; IPI with OTX2 PMID:20530484; IPI with UniProtKB:Q3U108 (occurs in nucleus) PMID:21346191; 1 more
- GRIA4 (glutamate ionotropic receptor AMPA type subunit 4): enables, IPI with ABHD5 PMID:32296183
- CALML6: enables, IPI with PCP4 PMID:32296183
- MED22: enables, IPI with MED27 PMID:12584197; IPI with UniProtKB:Q9CQI9 PMID:12584197; IPI with MED17 PMID:12584197; IPI with MED11 PMID:12584197; 31 more
- CARD14: enables, IPI with BCL10 PMID:27071417; IPI with ZNF648 PMID:32296183; IPI with PRPF31 PMID:32296183
- APEX2 (apurinic/apyrimidinic endodeoxyribonuclease 2): enables, IPI with APBA2 PMID:28514442; IPI with APBA2 PMID:31413325; IPI with MKRN3 PMID:32296183; IPI with TSHZ3 PMID:32296183; 1 more
- MRPS14: enables, IPI with GSN PMID:32814053; IPI with FGFR3 PMID:32814053; IPI with UBQLN1 PMID:32814053; IPI with UniProtKB:Q9Y649 PMID:32814053
- R3HDM1 (R3H domain containing 1): enables, IPI with ATXN1 PMID:32814053
- RNF112 (ring finger protein 112): enables, IPI with UniProtKB:A0A6Q8PF08 PMID:32814053; IPI with PHYH PMID:32814053; IPI with PRKN PMID:32814053; IPI with SOD1 PMID:32814053; 19 more
- GSK3A: enables, IPI with FRAT1 PMID:10481074; IPI with LRP6 PMID:16365045; IPI with AXIN1 PMID:17318175; IPI with AXIN1 PMID:17510365; 38 more
- TBL1XR1: enables, IPI with NCOR1 PMID:12628926; IPI with NCOR2 PMID:16893456; IPI with ARL2 PMID:25416956; IPI with ATXN1 PMID:25959826; 6 more
- RNF180: enables, IPI with YWHAE PMID:36931259
- ACER1: enables, IPI with MPP1 PMID:32296183
- OR51E1: enables, IPI with KCTD17 PMID:32296183
- ARMC8: enables, IPI with RMND5A PMID:17467196; IPI with TCF12 PMID:25416956; IPI with GID8 PMID:27173435; IPI with STX6 PMID:32296183; 3 more
- RBMY1C: enables, IPI with KHDRBS3 PMID:10332027; IPI with HNRNPA1 PMID:10332027; IPI with KHDRBS1 PMID:10332027; IPI with KHDRBS3 PMID:10749975; 6 more
- PTRHD1: enables, IPI with RPA4 PMID:32296183; IPI with TSR2 PMID:32296183
- HNRNPA1L2 (heterogeneous nuclear ribonucleoprotein A1 like 2): enables, IPI with HNRNPA1 PMID:33961781
- HDHD2: enables, IPI with MEOX2 PMID:25416956; IPI with LHPP PMID:33961781
- GNAL: enables, IPI with UniProtKB:Q5SSG4 PMID:23994616
- DCDC1: enables, IPI with PAFAH1B1, RAB8A, DCTN1, RAB3IP PMID:22159412
- SRI: enables, IPI with CALCOCO2 PMID:16189514; IPI with ANXA7 PMID:17699613; IPI with STAT3 PMID:18330356; IPI with CALCOCO2 PMID:18330356; 9 more
- SDC3: enables, IPI with SDC4 PMID:18093920; IPI with SDC2 PMID:18093920; IPI with GRID2IP PMID:36115835; IPI with MPDZ PMID:36115835; 19 more
- DOP1A: enables, IPI with MON2 (occurs in early endosome; occurs in recycling endosome; occurs in lysosome; occurs in endoplasmic reticulum-Golgi intermediate compartment membrane) PMID:31324769; IPI with KLC2 PMID:31324769
- H3C1: enables, IPI with UniProtKB:P38991 PMID:10949293; IPI with UniProtKB:P38991 PMID:10975519; IPI with SETD7 PMID:12540855; IPI with NASP PMID:16189514; 79 more
- KATNAL2: enables, IPI with ACTN2 PMID:25910212; IPI with LNX1 PMID:32296183
- FYRD1: enables, IPI with CDKN2A PMID:17110379; IPI with SMYD1 PMID:32296183; IPI with ZMYND19 PMID:32296183; IPI with UniProtKB:A0A6Q8PF08 PMID:32814053; 3 more
- ACOT6: enables, IPI with MPDZ PMID:36115835; IPI with APBA1 PMID:36115835; IPI with TJP1 PMID:36115835; IPI with DLG1 PMID:36115835; 13 more
- SNRPA1: enables, IPI with SF3A2 PMID:17332742; IPI with SNRPB2 PMID:22365833; IPI with SNRPA PMID:22365833; IPI with SNRPF PMID:22365833; 24 more
- AKAP17A (A-kinase anchoring protein 17A): enables, IPI with ZRANB2 (occurs in nucleus) PMID:16982639; IPI with TRAF1 PMID:25416956; IPI with CALCOCO2 PMID:25416956; IPI with KRT40 PMID:25416956; 14 more
- ZNF346: enables, IPI with EIF2AK2 PMID:21903422; IPI with TARBP2 PMID:25416956; IPI with NKRF PMID:32296183; IPI with RNF8 PMID:32296183; 13 more
- PTH2: enables, IPI with AMD1 PMID:28514442; IPI with AMD1 PMID:33961781
- GLA: enables, IPI with UniProtKB:P08169 PMID:1332979; IPI with SORT1 PMID:21949853; IPI with ALG11 PMID:33961781; IPI with TAX1BP3 PMID:36115835; 17 more
- VGLL1 (vestigial like family member 1): enables, IPI with TEAD3 PMID:20211142; IPI with MEIS2 PMID:32296183; IPI with TRIM23 PMID:32296183; IPI with HNRNPF PMID:32296183; 11 more
- BRICD5: enables, IPI with SYNE4 PMID:25416956; IPI with NEMP1 PMID:32296183; IPI with TMPRSS2 PMID:32296183; IPI with SGPL1 PMID:32296183; 35 more
- PIGA: enables, IPI with DPM2 PMID:10944123; IPI with PIGP PMID:10944123; IPI with PIGH PMID:10944123; IPI with PIGQ PMID:10944123; 9 more
- PNMT: enables, IPI with LNX1 PMID:32296183; IPI with KLHL8 PMID:32296183
- XRCC3: enables, IPI with RAD51C PMID:11751635; IPI with RAD51C PMID:11842113; IPI with RAD51 PMID:11842113; IPI with SWSAP1 PMID:21965664; 9 more
- RAB3IP: enables, IPI with UniProtKB:Q16385 PMID:12007189; IPI with UniProtKB:Q16385 (occurs in nuclear speck) PMID:12007189; IPI with RAB3IL1 PMID:16189514; IPI with BBS1 PMID:17574030; 64 more
- CAMK1: enables, IPI with MARK2 PMID:17442826; IPI with ATXN1 PMID:32296183; IPI with IL16 PMID:32296183; IPI with CAMK1D PMID:32707033; 3 more
- RAB7B: enables, IPI with PDZD8 PMID:31636202; IPI with APPBP2 PMID:32296183
- HTR3D: enables, IPI with HTR3A PMID:17392525
- LMO4: enables, IPI with LDB2 PMID:15231748; IPI with ITSN1 PMID:15231748; IPI with LDB1 PMID:15231748; IPI with LDB2 PMID:18330356; 127 more
- HSPA4: enables, IPI with EGFR PMID:20029029; IPI with HSPA8 (occurs in nucleus) PMID:22990239; IPI with EGFR PMID:24658140; IPI with AGTRAP PMID:25416956; 8 more
- APOC2: enables, IPI with TTPA PMID:32296183
- SHCBP1L: enables, IPI with ZNF835 PMID:32296183; IPI with HIP1 PMID:32814053; IPI with PRPF40A PMID:32814053; IPI with LAMP2 PMID:32814053; 2 more
- FUNDC2: enables, IPI with MGST3 PMID:32296183; IPI with CYB5R3 PMID:32296183; IPI with CD79A PMID:32296183; IPI with STOM PMID:32296183; 22 more
- ERCC8: enables, IPI with XAB2 PMID:10944529; IPI with DDB1 PMID:12732143; IPI with CUL4A, DDB1 PMID:16949367; IPI with DDB1 PMID:16949367; 15 more
- ZNF702P: enables, IPI with KRT40 PMID:25416956
- PALM: enables, IPI with DRD3 PMID:16386234; IPI with UniProtKB:A0A6Q8PF08 PMID:32814053; IPI with UniProtKB:G5E9A7 PMID:32814053; IPI with WFS1 PMID:32814053; 3 more
- MAN2A2: enables, IPI with B4GALT6 PMID:33961781
- AICDA: enables, IPI with PRKAR1A PMID:16387847; IPI with PRKACA PMID:16387847; IPI with CTNNBL1 PMID:18722174; IPI with KPNA3 PMID:19412186; 10 more
- TRMT10B: enables, IPI with OTX2 PMID:32296183
- KRT38: enables, IPI with UniProtKB:A8K2R3 PMID:25416956; IPI with PIK3R2 PMID:25416956; IPI with HGS PMID:25416956; IPI with MAGEB4 PMID:25416956; 117 more
- MDFIC: enables, IPI with AXIN1 PMID:12192039; IPI with CCNT1 PMID:17289077; IPI with CCNT2 PMID:17289077
- KLHL25: enables, IPI with IGFN1 PMID:33961781; IPI with IGFN1 PMID:40205054
- KCNN2: enables, IPI with ACTN2 PMID:19815520; IPI with FLNA (occurs in heart) PMID:24951510
- ITIH4: enables, IPI with DNAJC1 PMID:16271702
- ANKHD1: enables, IPI with DISC1 PMID:12812986; IPI with NFKBIE PMID:14743216; IPI with NFKBIE PMID:21988832; IPI with NOD2 PMID:27812135; 8 more
- DSTN: enables, IPI with ACTB PMID:16189514; IPI with ACTG1 PMID:16189514; IPI with ACTB PMID:25416956; IPI with ACTG1 PMID:25416956; 14 more
- RAB43: enables, IPI with USP6NL PMID:16086013; IPI with USP6NL PMID:17562788; IPI with RAB3GAP1 PMID:24891604; IPI with HSPB1 PMID:25277244
- MRPL48 (mitochondrial ribosomal protein L48): enables, IPI with OXA1L PMID:20601428
- PSMA4: enables, IPI with PSMA2 (occurs in cytosolic proteasome complex) PMID:12376572; IPI with PSMA7 PMID:14733938; IPI with PSMA2 (occurs in cytosolic proteasome complex) PMID:14733938; IPI with PSMA3 PMID:14733938; 41 more
- STYXL1: enables, IPI with HSDL1 PMID:19026618; IPI with G3BP1 PMID:20180778
- SF3A1: enables, IPI with SP1 PMID:10976766; IPI with SF3A3 (occurs in nucleus) PMID:17098193; IPI with SF3A2 (occurs in nucleus) PMID:17332742; IPI with MAP1LC3C PMID:20562859; 14 more
- FBXO34: enables, IPI with MTUS2 PMID:25416956; IPI with KRT40 PMID:25416956; IPI with MDFI PMID:25416956; IPI with MTUS2 PMID:31515488; 18 more
- ERCC6L2: enables, IPI with CYREN PMID:32296183; IPI with TCP11L1 PMID:32296183; IPI with CYREN PMID:32355287; IPI with PCNA PMID:37014751
- PDCD1: enables, IPI with PTPN11 PMID:15240681; IPI with UniProtKB:Q4QTK1 PMID:17489864; IPI with PDCD1LG2 PMID:20587542; IPI with CD274 PMID:20587542; 10 more
- FAM168B: enables, IPI with VPS37C PMID:32296183; IPI with VGLL3 PMID:32296183; IPI with RBFOX2 PMID:32296183; IPI with TLX3 PMID:32296183; 49 more
- FGFBP2: enables, IPI with TMBIM6 PMID:32296183
- NAA25: enables, IPI with NAA20 PMID:18570629; IPI with NAA20 PMID:34230638
- SRC: enables, IPI with PTK2B PMID:10521452; IPI with BCAR1 PMID:10542110; IPI with PTPRA PMID:10698938; IPI with PECAM1 PMID:10801826; 182 more
- MIS18A (MIS18 kinetochore protein A): enables, IPI with NDEL1 PMID:17043677; IPI with OIP5 (occurs in chromatin) PMID:17199038; IPI with OIP5 (occurs in chromatin) PMID:21516116; IPI with OIP5 (occurs in chromatin) PMID:25036634; 41 more
